# SPI1 (Spi-1 proto-oncogene)

Organism: Homo sapiens
Source: ChEA3 tissue library, ovary
Content: genes co-expressed with the factor in samples of this tissue

Co-expressed genes (300):
RP11-177N22.2, TUBGCP6, ZFYVE9P1, SLC16A1P1, RPL23AP62, RP11-402P6.5, RP11-359P18.6, RP11-76H14.2, CUBNP2, PDLIM1P1, MTND5P31, SIGLEC27P, MTND5P14, RP1-106C24.1, RP11-857B24.3, RNASE11, ANKRD26P4, DNAJA1P5, MAGEB4, MTCO1P43, PRNT, ART1, RP11-374I15.1, RP11-333E13.2, ATP5PDP2,
CTC-209L16.1, KB-226F1.5, MTND4P27, OR7E46P, RP11-296O14.2, IGKV1D-22, RP11-1149M3.2, TRIM64EP, FDPSP2, PSMC1P4, SLC12A5, IGHV1-17, POU5F1P5, GRAMD4P1, HMHB1, NTMT2, RP11-638I8.1, MTND6P22, CTD-2012B7.1, OR5E1P, ABRA, AP004289.2, AGGF1P10, RP11-478B11.2, KLKP1,
OTUD4P1, RP11-831H9.11, SLC51A, RHOQP3, RP11-745H7.1, RP11-478C6.5, RP11-83A24.1, CICP8, RP11-1J11.1, RP11-134E15.1, RP11-44F14.1, XRCC6P4, AFG1L, ADAM6, PCGF7P, SLC35F3, CFL1P7, AC016712.1, MTND1P20, GLUD1P4, SOCS2P2, NDUFB8P2, AC009541.1, CHMP6, TSPAN11,
OR7D2, GTF2IP9, CARS1P2, RP11-558F24.2, CCNL2P1, ATP5F1AP7, IGLC7, VDAC1P13, ABCC8, RP11-182J1.14, RPL21P106, IGKV1OR9-1, RPE65, RP4-640E24.1, XIRP1, AVPR1A, NOM1, AHCYP3, PMS2P6, RPL13P6, OR2Q1P, ATP4A, RP11-885L14.1, SUOX, RP11-97C18.1,
AKNAD1, AC074019.2, PCDHGA1, PHEX, FGR, HCG4P7, SSX1, SEC14L3, OR2T35, XCL2, AC060834.2, ADCY1, FAHD2P1, HNRNPH1P1, PCDHAC1, ANP32BP1, RP5-1047A19.6, CTC-278L1.1, CTC-499B15.1, WNT8B, UBE2CP3, DDN, ACTG1P16, RP11-382D8.5, RP11-428P16.2,
CTD-3105H18.4, DHX8, ARHGEF35, FAM110D, RP11-766H1.1, RP1L1, RHD, ARL5C, AC087762.1, PRSS55, AC022182.2, SLC17A7, POC1B, CNTNAP3P1, MTCO3P10, TRBV4-1, PRAMEF19, IGSF5, C1GALT1P1, DYNLL1P4, FIZ1, MTND1P6, ALOX12, CALCRL, RP11-410L14.1,
MTND4LP7, RP11-154D6.2, ZSCAN1, TMEM105, RP11-211N8.6, S100Z, PRKCB, ARSA, OGFOD2, KCNJ14, RP11-378J18.10, EEF1GP8, USP36, RTEL1P1, NTRK3, ZNF823, NOVA1, FAM90A2P, SRA1, MYOZ3, ZFP1, MYH2, ABHD6, RINL, ALG11,
TRAV12-2, AL513412.1, CLK4, PABIR2, IGLV8-61, PRKN, RPS3AP54, RP11-536C10.11, MYOM2, RCSD1, NUP214, AC109829.2, RP11-956A19.1, GOLGA7B, RP11-229P13.2, RP4-725G10.4, UBE2CP1, CTRC, RP3-403A15.1, TSNAX-DISC1, SCARF1, DIRC3, RP11-335F8.2, RP11-694O4.1, FBXO10,
AC018755.18, FXYD6, CHD5, CD84, ANKRD34C, ZCCHC8, CACNG1, ACTN2, TAS2R18P, AC006042.8, MYO1F, AC002984.2, RP11-215A21.2, PIAS4, HK3, TLR2, RP11-631M21.7, PCTP, ADAMTS3, IGFL4, NAIF1, RP11-75L1.6, PTDSS2, FCGR1BP, CKM,
ZBTB32, ZNF488, RP3-375P9.2, BCAS2P1, CTD-2311A18.1, CTD-2516K3.3, TBC1D30, MTND1P2, RP11-159D12.5, BANP, NADSYN1, ANKS3, TMEM184A, AC008072.1, MRAP2, CH17-262H11.1, ATP8A2P2, SLC46A2, JAKMIP1, AC136616.2, OTUD7B, BICDL2, FMNL1, LGR6, RP11-536L3.4,
RP11-374M1.10, CTD-3116E22.6, SV2C, IPCEF1, TCEAL4, ELMO1, RP11-216N14.7, MTCO3P29, PGAM1P11, PDILT, SPRYD4, MTND5P18, FFAR1, KCNK13, KLHL41, B3GNT4, RP11-632K21.3, EID2B, DLG4, ENDOV, PHKA1P1, CXCR2P1, TKTL2, DCANP1, GAPDHP68,
RP13-347D8.7, CSF2RB, CABP1, CTTNBP2NL, CCDC163, ANAPC10, NBEAL2, GTF2IRD2B, SKA2P1, AC136289.1, TRBV9, SEC14L4, NOD2, MTND5P25, MYH7, CHRND, PRSS50, LIN37, ZNF570, ZNF75A, AF186192.5, SRP72P1, STAC3, PLCB2, MYBPC1
